CLPX (Homo sapiens): relations recorded in curated interaction databases

CLPX interacts with AARS2 (BioGRID) [PMID 34079125]; ACAD9 (BioGRID) [PMID 32877691]; AGMAT (BioGRID) [PMID 26186194]; AIFM1 (IntAct/BioGRID) [PMID 29568061, 34079125]; AMACR (BioGRID) [PMID 33961781]; ARHGAP24 (BioGRID) [PMID 36168627]; ARHGAP36 (IntAct/BioGRID) [PMID 32203420]; ATP5F1A (BioGRID) [PMID 27499296]; ATPAF2 (IntAct/BioGRID) [PMID 28514442, 33961781]; AUH (BioGRID) [PMID 32877691]; AURKAIP1 (IntAct/BioGRID) [PMID 29568061]; BABAM1 (IntAct/BioGRID) [PMID 19615732]; BET1 (IntAct/BioGRID) [PMID 29568061]; BIRC3 (BioGRID) [PMID 30948266]; BRCA1 (BioGRID/HPRD) [PMID 12612062, 34591612]; BRD1 (BioGRID) [PMID 31753913]; BTRC (IntAct/BioGRID) [PMID 19615732, 28514442, 33961781]; C1QBP (BioGRID) [PMID 22904065, 32877691]; C3orf62 (IntAct) [PMID 35016035]; CCDC90B (BioGRID) [PMID 32877691]; CCNF (BioGRID) [PMID 36114006]; CDC42 (BioGRID) [PMID 31871319]; CDKN1B (IntAct/BioGRID) [PMID 34591612]; CFTR (IntAct) [PMID 36012204]; CHCHD1 (BioGRID) [PMID 32877691].
CLPX interacts with CHCHD10 (IntAct/BioGRID) [PMID 27499296, 28514442, 33961781]; CHCHD2 (BioGRID) [PMID 27499296]; CIAO1 (IntAct) [PMID 17353931]; CISD3 (BioGRID) [PMID 27499296]; CIT (BioGRID) [PMID 31586073]; CLEC3A (IntAct/BioGRID) [PMID 28514442]; CLEC4D (BioGRID) [PMID 34709727]; CLEC4E (BioGRID) [PMID 34709727]; CLPP (IntAct/DIP/BioGRID/HPRD) [PMID 11923310, 26058080, 27389535, 32628020]; COQ5 (BioGRID) [PMID 27499296]; COQ9 (BioGRID) [PMID 27499296]; COX14 (IntAct/BioGRID) [PMID 29568061]; COX4I1 (IntAct/BioGRID) [PMID 29568061, 34079125]; COX8A (BioGRID) [PMID 34079125]; CS (BioGRID) [PMID 32877691, 34079125]; CUL1 (IntAct/BioGRID) [PMID 21145461]; CUL3 (BioGRID) [PMID 35563538]; CUL4B (IntAct/BioGRID) [PMID 21145461]; DDX54 (BioGRID) [PMID 33961781]; DHRS3 (BioGRID) [PMID 33961781]; DNAJA3 (BioGRID) [PMID 33957083]; DNAJC15 (BioGRID) [PMID 33957083]; EFTUD2 (BioGRID) [PMID 28515276]; EGFR (BioGRID) [PMID 24797263]; EGLN3 (BioGRID) [PMID 26972000].
CLPX interacts with EHD4 (IntAct/BioGRID) [PMID 30833792]; EMC4 (BioGRID) [PMID 27342126]; EP300 (BioGRID) [PMID 33742100]; ESR1 (HPRD) [PMID 15342491]; ESR2 (BioGRID) [PMID 29509190]; ETFBKMT (IntAct/BioGRID) [PMID 26186194, 28514442]; EXD2 (IntAct/BioGRID) [PMID 28514442, 32877691]; FAHD1 (BioGRID) [PMID 33961781]; FASLG (BioGRID) [PMID 26186194]; FASTKD3 (IntAct) [PMID 20869947]; FASTKD5 (BioGRID) [PMID 32877691]; FBL (IntAct/BioGRID) [PMID 29568061]; FBXL17 (BioGRID) [PMID 31560077]; FBXO32 (BioGRID) [PMID 33462405]; FBXO6 (BioGRID) [PMID 22268729]; FBXW11 (IntAct/BioGRID) [PMID 19615732, 25332235, 25515538, 25900982]; FHIP1B (IntAct) [PMID 34882091]; FHIP2B (IntAct) [PMID 34882091]; FMC1 (BioGRID) [PMID 27499296]; FOS (HPRD) [PMID 15530430]; FOXRED1 (IntAct/BioGRID) [PMID 28514442, 33961781]; FZR1 (BioGRID) [PMID 33306668]; G3BP1 (IntAct) [PMID 34901782]; GATD3 (BioGRID) [PMID 32877691]; GCAT (BioGRID) [PMID 26186194].
CLPX interacts with GFM1 (BioGRID) [PMID 32877691]; GNS (IntAct/BioGRID) [PMID 28514442, 33961781]; GPT2 (BioGRID) [PMID 33961781]; GRB2 (IntAct/BioGRID) [PMID 19380743]; GRSF1 (BioGRID) [PMID 29395067]; H3C1 (IntAct/BioGRID) [PMID 29568061]; H3C10 (IntAct/BioGRID) [PMID 29568061]; H3C11 (IntAct/BioGRID) [PMID 29568061]; H3C12 (IntAct/BioGRID) [PMID 29568061]; H3C2 (IntAct/BioGRID) [PMID 29568061]; H3C3 (IntAct/BioGRID) [PMID 29568061]; H3C4 (IntAct/BioGRID) [PMID 29568061]; H3C6 (IntAct/BioGRID) [PMID 29568061]; H3C7 (IntAct/BioGRID) [PMID 29568061]; H3C8 (IntAct/BioGRID) [PMID 29568061]; HDLBP (BioGRID) [PMID 36244648]; HIF1AN (BioGRID) [PMID 26972000]; HINT2 (BioGRID) [PMID 32877691]; HMGN2 (BioGRID) [PMID 35831314]; HNF4A (BIND) [PMID 14988562]; HSCB (BioGRID) [PMID 33957083]; HSPA1A (BioGRID) [PMID 32687490]; HSPA1B (BioGRID) [PMID 32687490]; HSPA7 (BioGRID) [PMID 32687490]; HSPA9 (BioGRID) [PMID 33957083].
CLPX interacts with HSPD1 (IntAct/BioGRID) [PMID 29568061]; HSPE1 (BioGRID) [PMID 26344197]; IMMP2L (IntAct/BioGRID) [PMID 31617661]; JUN (HPRD) [PMID 15530430]; KCTD12 (BioGRID) [PMID 28869606]; KIF12 (BioGRID) [PMID 26186194]; KIF14 (BioGRID) [PMID 31586073]; KIF23 (BioGRID) [PMID 31586073]; KLF16 (IntAct/BioGRID) [PMID 35140242]; KLF8 (IntAct/BioGRID) [PMID 35140242]; LIG3 (BioGRID) [PMID 26186194]; LMNA (IntAct/BioGRID) [PMID 29568061]; LONP1 (BioGRID) [PMID 26344197, 32877691]; LRPPRC (BioGRID) [PMID 32877691]; LRRK2 (IntAct) [PMID 31046837]; LSM14B (BioGRID) [PMID 35271311]; MAGEA3 (BioGRID) [PMID 31267705]; MALAT1 (BioGRID) [PMID 28973437]; MAP1B (BioGRID) [PMID 35777956]; MAP1LC3B (BioGRID) [PMID 33545068]; MAPK6 (IntAct/BioGRID) [PMID 26972000]; MCM2 (BioGRID) [PMID 25963833]; MCUR1 (BioGRID) [PMID 32877691]; MDH2 (BioGRID) [PMID 32877691]; METTL17 (BioGRID) [PMID 32877691].
CLPX interacts with MGST3 (IntAct) [PMID 29568061]; MRM1 (BioGRID) [PMID 29568061]; MRM2 (BioGRID) [PMID 33961781]; MRPL11 (BioGRID) [PMID 32877691]; MRPL58 (IntAct/BioGRID) [PMID 20186120, 32877691]; MRPS12 (BioGRID) [PMID 32877691]; MRPS26 (BioGRID) [PMID 32877691]; MRRF (BioGRID) [PMID 32877691]; MTERF3 (BioGRID) [PMID 32877691]; MTG2 (BioGRID) [PMID 32877691]; MTIF2 (BioGRID) [PMID 32877691]; MTIF3 (BioGRID) [PMID 32877691]; MTNAP1 (BioGRID) [PMID 32877691]; MTRES1 (BioGRID) [PMID 32877691]; MTRF1 (BioGRID) [PMID 32877691]; MTRF1L (BioGRID) [PMID 32877691]; MTRFR (BioGRID) [PMID 32877691]; MYC (BioGRID) [PMID 29467282]; NDEL1 (IntAct/BioGRID) [PMID 28514442, 33961781]; NDUFS3 (BioGRID) [PMID 27499296]; NELFA (HPRD) [PMID 12612062]; NELFCD (HPRD) [PMID 12612062]; NELFE (HPRD) [PMID 15342491]; NGRN (BioGRID) [PMID 32877691]; NHLH1 (IntAct/BioGRID) [PMID 35140242].
CLPX interacts with NIT1 (IntAct/BioGRID) [PMID 28514442]; NKX2-5 (IntAct/BioGRID) [PMID 35140242]; NR2C2 (BioGRID) [PMID 30463901]; NTRK1 (BioGRID) [PMID 25921289]; OGT (BioGRID) [PMID 32994395]; OTC (BioGRID) [PMID 32877691]; OXLD1 (BioGRID) [PMID 26186194]; PDHA1 (BioGRID) [PMID 34079125]; PDK1 (IntAct/BioGRID) [PMID 29568061]; PDP2 (IntAct/BioGRID) [PMID 27880917]; PHB1 (BioGRID) [PMID 27025967]; PLEKHA4 (BioGRID) [PMID 31091453]; PMPCA (BioGRID) [PMID 32877691]; PMPCB (BioGRID) [PMID 32877691]; POLDIP2 (BioGRID) [PMID 28561026]; PRKN (BioGRID) [PMID 24244333, 35509820]; PRMT1 (BioGRID) [PMID 34728620]; PTCH1 (BioGRID) [PMID 26885983]; PTP4A3 (IntAct) [PMID 17353931]; PTPMT1 (BioGRID) [PMID 27499296]; QRSL1 (BioGRID) [PMID 33961781]; RAB5IF (IntAct/BioGRID) [PMID 17353931]; RAB9A (IntAct/BioGRID) [PMID 29568061]; RAF1 (BioGRID) [PMID 36244648]; RANBP9 (BioGRID) [PMID 35833506].
CLPX interacts with RHOG (BioGRID) [PMID 31871319]; RIGI (BioGRID) [PMID 32513696]; RMND1 (BioGRID) [PMID 32877691]; RNF2 (BioGRID) [PMID 24457600]; RPUSD4 (BioGRID) [PMID 32877691]; SCO1 (IntAct/BioGRID) [PMID 29568061]; SDHB (IntAct/DIP/BioGRID) [PMID 27389535, 28514442]; SIRT4 (IntAct) [PMID 25525879]; SSBP1 (BioGRID) [PMID 32877691]; SUPT4H1 (HPRD) [PMID 12612062]; SUPT5H (HPRD) [PMID 12612062]; TACO1 (BioGRID) [PMID 32877691]; TBRG4 (BioGRID) [PMID 32877691]; TEFM (BioGRID) [PMID 32877691]; THTPA (IntAct/BioGRID) [PMID 26186194, 28514442, 33961781]; TMPRSS2 (BioGRID) [PMID 34709727]; TOLLIP (BioGRID) [PMID 33545068]; TOMM22 (IntAct/BioGRID) [PMID 29568061]; TOP3B (BioGRID) [PMID 34709727]; TRAP1 (BioGRID) [PMID 34079125]; TRIM28 (BioGRID) [PMID 29955894]; TRIM43 (IntAct/BioGRID) [PMID 28514442]; TRIM67 (BioGRID) [PMID 36215168]; TRMT1 (IntAct/BioGRID) [PMID 28514442]; TRMT61B (IntAct/BioGRID) [PMID 29568061].
CLPX interacts with TRUB2 (BioGRID) [PMID 27499296, 32877691]; TSC22D1 (IntAct) [PMID 17353931]; TSFM (BioGRID) [PMID 32877691]; TUFM (BioGRID) [PMID 32877691]; UQCRFS1 (BioGRID) [PMID 33961781]; VWA8 (BioGRID) [PMID 32877691]; YARS2 (BioGRID) [PMID 33961781]; ZDHHC5 (IntAct) [PMID 31402609]; ZRANB1 (BioGRID) [PMID 35944360].
CLPX is in a complex with CLPP (IntAct/CORUM) [PMID 14681455, 15522782, 16115876, 31056398].